Organism: Mus musculus
Source: Gene Ontology annotations
Aspect: biological process
Evidence codes: IBA biological aspect of ancestor; IEA electronic annotation; IMP mutant phenotype; ISO sequence orthology; ISS sequence or structural similarity

Genes annotated directly (9):
- Hey2 (hairy/enhancer-of-split related with YRPW motif 2): acts upstream of or within, IMP PMID:15297376
- Slc1a1 (solute carrier family 1 (neuronal/epithelial high affinity glutamate transporter, system Xag), member 1): involved in, IMP PMID:23361868
- Ada (adenosine deaminase): acts upstream of or within, IMP PMID:16626672
- Scn3b (sodium channel, voltage-gated, type III, beta): involved in, IMP PMID:19796257
- Adm2 (adrenomedullin 2): involved in, IBA
- Adm (adrenomedullin): involved in, IBA; ISO; IEA
- Gch1 (GTP cyclohydrolase 1): involved in, IMP PMID:25557619
- Ryr2 (ryanodine receptor 2, cardiac): acts upstream of or within, IMP PMID:12089338; IMP PMID:17431507
- Trpm4 (transient receptor potential cation channel, subfamily M, member 4): involved in, ISS; ISO

Genes annotated directly: involved in, ISO (9):
- Adra1a (adrenergic receptor, alpha 1a)
- Adrb1 (adrenergic receptor, beta 1)
- Apln (apelin)
- Atp5pf (ATP synthase peripheral stalk subunit F6)
- Crhr2 (corticotropin releasing hormone receptor 2)
- Pde4d (phosphodiesterase 4D, cAMP specific)
- Rgs4 (regulator of G-protein signaling 4)
- Scn5a (sodium channel, voltage-gated, type V, alpha)
- Sirt1 (sirtuin 1)

Genes annotated directly: involved in, IEA; ISO (6):
Edn1, Edn2, Edn3, Hrc, Kcnq1, Nppa

Genes annotated directly: involved in, ISO; IEA (5):
- Avpr1a (arginine vasopressin receptor 1A)
- Ptpn1 (protein tyrosine phosphatase, non-receptor type 1)
- Nmu (neuromedin U)
- Tacr3 (tachykinin receptor 3)
- Uts2 (urotensin 2)

Further genes annotated to more specific terms (4):
Adra1b Chrna7 Tpm1 Rrad

GO term: positive regulation of heart rate
Any process that activates or increases the frequency or rate of heart contraction.
Identifier: GO:0010460
Parent terms: is a regulation of heart rate; is a positive regulation of heart contraction
Child terms with annotated genes: positive regulation of heart rate involved in baroreceptor response to decreased systemic arterial blood pressure (1); positive regulation of heart rate by epinephrine-norepinephrine (5); positive regulation of heart rate by epinephrine (1)
